Organism: Danio rerio
Source: Alliance of Genome Resources curated wild-type expression
Aspect: zebrafish anatomy

Genes expressed here (12):
- atp1a1a.3 (ATPase Na+/K+ transporting subunit alpha 1a, tandem duplicate 3): (Larval:Day 5, RNA in situ) PMID:22273551; (Larval:Protruding-mouth, RNA in situ) PMID:22273551
- fthl28 (ferritin, heavy polypeptide-like 28): (Larval:Day 5, RNA in situ) PMID:22273551
- hebp2 (heme binding protein 2): (Larval:Day 5, RNA in situ) PMID:22273551; (Larval:Protruding-mouth, RNA in situ) PMID:22273551
- ier2b (immediate early response 2b): (Larval:Protruding-mouth, RNA in situ) PMID:22273551
- krt15 (keratin 15): (Larval:Protruding-mouth, RNA in situ) PMID:19289112
- ms4a17a.11 (membrane-spanning 4-domains, subfamily A, member 17A.11): (Larval:Day 5, RNA in situ) PMID:22273551
- ovgp1 (oviductal glycoprotein 1): (Larval:Day 5, RNA in situ) PMID:30681411
- rltgr (RAMP-like triterpene glycoside receptor): (Larval:Day 4, immunohistochemistry) PMID:29044184
- sfrp1a (secreted frizzled-related protein 1a): (Hatching:Long-pec, RNA in situ) PMID:24642408; (Larval:Day 5, RNA in situ) PMID:30681411
- tnks1bp1 (tankyrase 1 binding protein 1): (Larval:Protruding-mouth, RNA in situ) PMID:22273551
- trpv4 (transient receptor potential cation channel, subfamily V, member 4): (Adult, immunohistochemistry) PMID:21678526
- wu:fb60e10 (wu:fb60e10): (Larval:Day 5, RNA in situ) PMID:22273551; (Larval:Protruding-mouth, RNA in situ) PMID:22273551

Structure: neuromast mantle cell
Neuromast mantle cell is a non-sensory cell. Neuromast mantle cells surround the neuromast support cells and neuromast hair cells, separating the neuromast from the epidermis, and secrete cupula in which the ciliary bundles of all the hair cells are embedded.
Identifier: ZFA:0009362
Synonyms: neuromast mantle cells
Parent terms: is a anatomical entity; is a cell; part of neuromast
